# response to dehydroepiandrosterone

Organism: Homo sapiens
Source: Gene Ontology annotations
Aspect: biological process
Evidence codes: IBA biological aspect of ancestor; IEA electronic annotation

Any process that results in a change in state or activity of a cell or an organism (in terms of movement, secretion, enzyme production, gene expression, etc.) as a result of a dehydroepiandrosterone stimulus.

Genes annotated directly (2):
- CREB1 (cAMP responsive element binding protein 1): involved in, IEA
- CSN1S1 (casein alpha s1): involved in, IBA

Further genes annotated to more specific terms (1):
- UCP1 (uncoupling protein 1)

Identifier: GO:1903494
Parent terms: is a response to lipid; is a response to alcohol; is a response to ketone
Child terms with annotated genes: cellular response to dehydroepiandrosterone (1)
